microRNA set: NONMMUG015539
Species: Mus musculus
Database: miEAA, NPInter mature

microRNAs (38):
- mmu-miR-5124b
- mmu-miR-144-3p
- mmu-miR-293-5p
- mmu-miR-28a-5p
- mmu-miR-6901-5p
- mmu-miR-29b-3p
- mmu-miR-31-5p
- mmu-miR-1197-3p
- mmu-miR-292a-5p
- mmu-miR-448-3p
- mmu-miR-874-3p
- mmu-miR-199b-5p
- mmu-miR-181c-5p
- mmu-miR-708-5p
- mmu-miR-181b-5p
- mmu-miR-6539
- mmu-miR-129-2-3p
- mmu-miR-181d-5p
- mmu-miR-24-3p
- mmu-miR-499-5p
- mmu-miR-29c-3p
- mmu-miR-6413
- mmu-miR-290a-5p
- mmu-miR-199a-5p
- mmu-miR-135b-5p
- mmu-miR-6369
- mmu-miR-485-5p
- mmu-miR-135a-5p
- mmu-miR-153-3p
- mmu-miR-665-3p
- mmu-miR-181a-5p
- mmu-miR-6410
- mmu-miR-96-5p
- mmu-miR-6361
- mmu-miR-128-3p
- mmu-miR-1962
- mmu-miR-452-3p
- mmu-miR-342-3p
